PMC5449256 F1
Homo sapiens, Enrichr library PFOCR Pathways 2023

Study: PMC5449256
Set type: genes read from a pathway figure of a published paper
Resource: https://pfocr.wikipathways.org/

Genes (10):
- ALK (ALK receptor tyrosine kinase)
- CCL12
- CCL2 (C-C motif chemokine ligand 2)
- CCL5 (C-C motif chemokine ligand 5)
- EGF (epidermal growth factor)
- EGFR (epidermal growth factor receptor)
- JAK2 (Janus kinase 2)
- PTEN (phosphatase and tensin homolog)
- STAT1 (signal transducer and activator of transcription 1)
- STAT3 (signal transducer and activator of transcription 3)
